Organism: Danio rerio
Source: Gene Ontology annotations
Aspect: biological process
Evidence codes: IMP mutant phenotype

Genes annotated directly (2):
- gabrr1 (gamma-aminobutyric acid type A receptor subunit rho1): acts upstream of or within positive effect, IMP PMID:31444245
- trpv6 (transient receptor potential cation channel, subfamily V, member 6): involved in, IMP PMID:31526479

GO term: negative regulation of G0 to G1 transition
A cell cycle process that stops, prevents, or reduces the rate or extent of the transition from the G0 quiescent state to the G1 phase.
Identifier: GO:0070317
Synonyms: maintenance of cell cycle quiescence; maintenance of cell quiescence; maintenance of G0 arrest; maintenance of G0 phase
Parent terms: is a negative regulation of cell cycle process; is a regulation of G0 to G1 transition
Regulates: negatively regulates G0 to G1 transition
